Organism: Homo sapiens
Source: Enrichr library Jensen DISEASES
Set type: genes associated with a disease
Resource: http://diseases.jensenlab.org/

Genes (18):
HIC1, MFAP4, KIFBP, CRK, PNP, PAFAH1B1, YWHAE, DPH1, LY86, CBARP, CAMTA2, NDEL1, TUBA1A, GPX4, COL24A1, FBXW2, LY96, BHLHA9

Gene set: Miller-Dieker lissencephaly syndrome
